# ZNF251 (zinc finger protein 251)

Organism: Homo sapiens
Source: ChEA3 tissue library, pancreas
Content: genes co-expressed with the factor in samples of this tissue

Co-expressed genes (300):
NPIPA1, ASIC3, PKD1P6, LY6G5B, AGAP6, RP4-800G7.2, RP11-384K6.6, RP11-291L22.9, AKAP8L, E4F1, CCNL2, GABBR1, AHSA2P, ZNF335, AC093838.4, AGAP4, ZNF783, FAM156A, SEC14L1P1, TRMU, MAPK8IP3, AC138969.4, PI4KAP2, NFKBID, DGCR8,
CDK3, SEC31B, STK36, NPEPL1, SNRNP70, TUBG2, FCHSD1, YJEFN3, IL11RA, TRIM3, LENG8, POFUT2, DPH7, CLASRP, TOP3B, AGER, STAG3L1, NRBP2, LEMD2, AFG3L1P, AC004980.10, FAM193B, CLK2, TEPSIN, RELL2,
SGSM2, CYP2D6, SCNN1D, TRPV1, RP11-206L10.2, TYK2, MAU2, MAN2C1, SRRM2, HCN3, KLC1, GTF2IP20, KHDC4, WASH2P, GTF2IP12, SNAPC4, EEF1A1P3, TJAP1, RHOT2, ILF3, TTLL3, PMS2CL, SIN3B, INO80E, FHIP2B,
NPIPB5, INPP5E, PABPC1L, RP11-274B21.2, METTL17, PRPF40B, NAT9, SELENOO, PILRB, APBB3, ZMIZ2, PRR22, VAMP1, RP11-419C5.2, AC073410.1, CICP14, GTF2IRD1, ZNF266, GGA3, ATG4B, CPSF1, RP11-1212A22.4, THBS3, NBPF15, DCAF15,
NUMBL, USP35, DENND4B, STAG3L5P, CPT1B, KAT2A, TMEM259, FLYWCH1, LMBR1L, CCDC57, NBPF11, ZBTB48, NSUN5P1, CAPN10, RECQL5, RP13-104F24.1, ZNF276, ATXN2L, RP11-274B21.4, UNK, WASH6P, UCKL1, TSC2, KMT2B, LZTR1,
SLC9A5, PIDD1, ARFGAP1, AGAP5, PHYKPL, LDB1, TMEM198B, AKAP17A, ARIH2, MLLT6, CENPT, TNFRSF25, TUBGCP6, STAG3, KIFC2, ENGASE, ASB16, HDAC6, ZNF316, ULK3, TAF1C, GIGYF1, AGAP9, SH2B1, KCNMB3,
NEURL4, HDAC10, EME2, MTA1, MSANTD2, NPLOC4, SRRT, RTEL1-TNFRSF6B, NPHP3, DMPK, ZNF517, ZNF653, LRRC14, PARP6, POU6F1, PLA2G6, ABCC10, ZFTRAF1, NECAB3, ZNF513, AMT, RP11-514P8.6, RP11-274B21.3, DVL3, STK11IP,
FBRS, RFNG, STIMATE-MUSTN1, DNAH1, AC024560.3, ACAP3, SLC26A6, SH3GL1P3, HGS, MROH1, ADAMTS13, SGSH, SPPL2B, SUGP2, ZNF337, HERC2P9, SPDYE5, TAFAZZIN, NOD1, PNPLA7, ZDHHC8, RP13-104F24.3, SETDB1, RABL2A, NPIPB3,
MC1R, SDHAP2, MTG2, AP1G2, CDK10, ATAD3B, PCED1A, MTATP6P1, INPPL1, NXF1, UNKL, PPP6R2, MATCAP1, ZNF692, INTS11, TBC1D17, PKD1, RP11-252A24.2, NAA40, TTC21A, CLCN7, CTBP2P7, LLNLF-176F2.1, CEP164, ABCB8,
ACCS, PRSS53, ZNF862, CLUHP3, GET4, KLHL17, PIAS3, XRCC3, TMEM86B, NISCH, PGS1, FAM157A, MAST2, ARHGAP33, PLXNB1, SPDYE3, SMPD4, ANAPC2, TP53I13, CACTIN, FBXL12, CHKB, CYP2D7, STK11, CRAMP1,
RAB40C, NPIPA7, CHKB-CPT1B, L3MBTL1, EGFL8, ECHDC2, UBAP1L, FRS3, CORO7, TSEN54, ATG16L2, WASH7P, AKAP8, ZNF207, EDC4, TBC1D3L, ANKZF1, SETD4, MZF1, ZNF432, PCGF3, AC141586.5, HDAC7, PPIL2, LCAT,
PHF1, CDK5RAP3, CRTC2, CYBC1, KRABD3, REV1, MROH7-TTC4, PLCG1, ZNF7, FCSK, ZNF707, CTC-471F3.5, DDX39B, GOLGA8B, TMEM175, LUC7L, D2HGDH, TSPOAP1, ATXN7L2, RP11-566K11.2, SRSF11, DOCK6, CLCN2, MNT, TBKBP1
